Organism: Drosophila melanogaster
Source: Alliance of Genome Resources disease annotations
Evidence codes: IEA electronic annotation

Associated genes (1):
- ASPP (Ankyrin-repeat, SH3-domain, and Proline-rich-region containing Protein): implicated via orthology, IEA based on Trp53bp2 (Mmu)

Disease: chromosome 1q41-q42 deletion syndrome
A chromosomal deletion syndrome that has material basis in deletion of the chromosome 1q41-q42 region.
Identifier: DOID:0060412
Synonyms: 1q41-q42 microdeletion syndrome; 1q41q42 microdeletion syndrome
Parent terms: is a autosomal genetic disease; is a chromosomal deletion syndrome; is a holoprosencephaly
